microRNA set: NONHSAG031327
Species: Homo sapiens
Database: miEAA, NPInter precursor

microRNAs (1):
hsa-mir-448
